t-UTP complex (GO:0034455)
Mus musculus, miEAA, GO Annotations indirect mature

microRNAs (9):
mmu-miR-1192, mmu-miR-1953, mmu-miR-3100-5p, mmu-miR-331-3p, mmu-miR-3473c, mmu-miR-450b-3p, mmu-miR-495-3p, mmu-miR-686, mmu-miR-883a-5p
